Phenotype: Atopic dermatitis
Species: Homo sapiens
Database: Human Phenotype Ontology gene annotations
Description: Atopic dermatitis (AD) or atopic eczema is an itchy, inflammatory skin condition with a predilection for the skin flexures. It is characterized by poorly defined erythema with edema, vesicles, and weeping in the acute stage and skin thickening (lichenification) in the chronic stage.
Identifier: HP:0001047
Synonyms: Allergic eczema; Atopic dermatitis, chronic; Atopic eczema; Dermatitis, Atopic; Infantile eczema; Neurodermatitis
Parent terms: is a Eczematoid dermatitis

Genes with this phenotype in their diseases (54):
- IGKC (immunoglobulin kappa constant): Recurrent infections associated with rare immunoglobulin isotypes deficiency (ORPHA:183675, occasional)
- MAP2K2 (mitogen-activated protein kinase kinase 2): cardiofaciocutaneous syndrome 1 (OMIM:115150)
- IL6ST (interleukin 6 cytokine family signal transducer): hyper-IgE recurrent infection syndrome 4A, autosomal dominant (OMIM:619752, 8/11)
- SCNN1B (sodium channel epithelial 1 subunit beta): Generalized pseudohypoaldosteronism type 1 (ORPHA:171876, occasional)
- HR (HR lysine demethylase and nuclear receptor corepressor): Alopecia universalis (ORPHA:701, occasional)
- NECTIN1 (nectin cell adhesion molecule 1): cleft lip/palate-ectodermal dysplasia syndrome (OMIM:225060, 1/1)
- ABCC9 (ATP binding cassette subfamily C member 9): intellectual disability and myopathy syndrome (OMIM:619719, 2/6)
- CTLA4 (cytotoxic T-lymphocyte associated protein 4): Autoimmune lymphoproliferative syndrome due to CTLA4 haploinsuffiency (ORPHA:436159, frequent)
- IPO8 (importin 8): VISS syndrome (OMIM:619472, 1/9)
- ZNF341 (zinc finger protein 341): hyper-IgE recurrent infection syndrome 3, autosomal recessive (OMIM:618282)
- MORC2 (MORC family CW-type zinc finger 2): Autosomal dominant Charcot-Marie-Tooth disease type 2Z (ORPHA:466768, occasional)
- SCNN1G (sodium channel epithelial 1 subunit gamma): Generalized pseudohypoaldosteronism type 1 (ORPHA:171876, occasional)
- STAT6 (signal transducer and activator of transcription 6): hyper-IgE syndrome 6, autosomal dominant, with recurrent infections (OMIM:620532, 15/16)
- IGHG2 (immunoglobulin heavy constant gamma 2 (G2m marker)): Recurrent infections associated with rare immunoglobulin isotypes deficiency (ORPHA:183675, occasional)
- PPOX (protoporphyrinogen oxidase): variegate porphyria, childhood-onset (OMIM:620483, 1/1)
- COPZ1 (coat protein complex I subunit zeta 1): severe congenital neutropenia 12 (OMIM:621439, 2/2)
- CDSN (corneodesmosin): Hypotrichosis simplex of the scalp (ORPHA:90368, occasional)
- SRCAP (Snf2 related CREBBP activator protein): Floating-Harbor syndrome (OMIM:136140, 1/1)
- SPINK5 (serine peptidase inhibitor Kazal type 5): Netherton syndrome (OMIM:256500, 9/25); Netherton syndrome (ORPHA:634, very frequent)
- KARS1 (lysyl-tRNA synthetase 1): Early-onset progressive leukoencephalopathy-central nervous system calcification-deafness-visual impairment syndrome (ORPHA:3240, frequent)
- FLG (filaggrin): atopic dermatitis 2 (OMIM:605803)
- BRAF (B-Raf proto-oncogene, serine/threonine kinase): cardiofaciocutaneous syndrome 1 (OMIM:115150)
- FOXN1 (forkhead box N1): T-cell lymphopenia, infantile, with or without nail dystrophy, autosomal dominant (OMIM:618806, 3/25)
- RRAS2 (RAS related 2): noonan syndrome 12 (OMIM:618624, 1/9)
- LYN (LYN proto-oncogene, Src family tyrosine kinase): autoinflammatory disease, systemic, with vasculitis (OMIM:620376, 1/1)
- JAK1 (Janus kinase 1): autoinflammation, immune dysregulation, and eosinophilia (OMIM:618999, 4/4)
- SLC19A1 (solute carrier family 19 member 1): immunodeficiency 114 (OMIM:620603, 1/2)
- MSL2 (MSL complex subunit 2): Karayol-Borroto-Haghshenas neurodevelopmental syndrome (OMIM:620985, 2/2)
- ITGAV (integrin subunit alpha V): immune dysregulation, neurodevelopmental defects, and colitis (OMIM:621375, 2/2)
- CFTR (CF transmembrane conductance regulator): Aquagenic palmoplantar keratoderma (ORPHA:498359, occasional)
- TRAF3 (TNF receptor associated factor 3): immunodeficiency 132B (OMIM:621096, 3/3)
- RNU6ATAC (RNA, U6atac small nuclear): Mendez-Johnson immunoneurologic syndrome (OMIM:621585, 1/1)
- DPP9 (dipeptidyl peptidase 9): hatipoglu immunodeficiency syndrome (OMIM:620331, 2/4)
- PTBP1 (polypyrimidine tract binding protein 1): STAD syndrome (OMIM:621495, 1/1)
- IKZF2 (IKAROS family zinc finger 2): ICHAD syndrome (OMIM:621234, 1/1)
- LRP1 (LDL receptor related protein 1): Keratosis follicularis spinulosa decalvans (ORPHA:2340, occasional)
- KRT1 (keratin 1): KRT1-related diffuse nonepidermolytic keratoderma (ORPHA:530838, occasional)
- CARD11 (caspase recruitment domain family member 11): immunodeficiency 11b with atopic dermatitis (OMIM:617638, 8/8)
- FLG2 (filaggrin 2): peeling skin syndrome 6 (OMIM:618084, 3/3)
- DOCK8 (dedicator of cytokinesis 8): combined immunodeficiency due to DOCK8 deficiency (OMIM:243700, 11/11); Combined immunodeficiency due to DOCK8 deficiency (ORPHA:217390, very frequent)
- NEK9 (NIMA related kinase 9): ARTHROGRYPOSIS, PERTHES DISEASE, AND UPWARD GAZE PALSY (OMIM:614262)
- GNB2 (G protein subunit beta 2): neurodevelopmental disorder with hypotonia and dysmorphic facies (OMIM:619503, 1/12)
- SAT1 (spermidine/spermine N1-acetyltransferase 1): Keratosis follicularis spinulosa decalvans (ORPHA:2340, occasional)
- PGM3 (phosphoglucomutase 3): PGM3-CDG (ORPHA:443811, frequent)
- MAP2K1 (mitogen-activated protein kinase kinase 1): cardiofaciocutaneous syndrome 1 (OMIM:115150)
- SCNN1A (sodium channel epithelial 1 subunit alpha): Generalized pseudohypoaldosteronism type 1 (ORPHA:171876, occasional)
- HSPA9 (heat shock protein family A (Hsp70) member 9): even-plus syndrome (OMIM:616854)
- IFIH1 (interferon induced with helicase C domain 1): Aicardi-Goutieres syndrome 7 (OMIM:615846)
- MBTPS2 (membrane bound transcription factor peptidase, site 2): Keratosis follicularis spinulosa decalvans (ORPHA:2340, occasional)
- IL6R (interleukin 6 receptor): hyper-IgE recurrent infection syndrome 5, autosomal recessive (OMIM:618944, 2/2)
- KRAS (KRas proto-oncogene, GTPase): cardiofaciocutaneous syndrome 1 (OMIM:115150)
- KRT74 (keratin 74): Hypotrichosis simplex of the scalp (ORPHA:90368, occasional)
- OSBPL2 (oxysterol binding protein like 2): dyschromatosis, ichthyosis, deafness, and atopic disease (OMIM:621400, 1/2)
- LRRC32 (leucine rich repeat containing 32): cleft palate, proliferative retinopathy, and developmental delay (OMIM:619074, 2/2)
